Colon_Craene05_85genes
Homo sapiens, GeneSigDB

Table 1. Classification of repressed genes using the Web-based gene ontology tools FatiGO and AmiGO

Tissue: Colon
Study organism: Human
Platform: Custom cDNA Array
Source paper: PMID 16024625, Table11

Genes (74):
- KRT7 (keratin 7)
- CLK3 (CDC like kinase 3)
- ST14 (ST14 transmembrane serine protease matriptase)
- HPGD (15-hydroxyprostaglandin dehydrogenase)
- DNPEP (aspartyl aminopeptidase)
- CRYL1 (crystallin lambda 1)
- HK2 (hexokinase 2)
- ALDOC (aldolase, fructose-bisphosphate C)
- ALDOA (aldolase, fructose-bisphosphate A)
- SULT2B1 (sulfotransferase family 2B member 1)
- NHERF1 (NHERF family PDZ scaffold protein 1)
- FDFT1 (farnesyl-diphosphate farnesyltransferase 1)
- KRT19 (keratin 19)
- HOOK1 (hook microtubule tethering protein 1)
- PTPRA (protein tyrosine phosphatase receptor type A)
- IDI1 (isopentenyl-diphosphate delta isomerase 1)
- PGD (phosphogluconate dehydrogenase)
- GSN (gelsolin)
- PFKP (phosphofructokinase, platelet)
- CDX2 (caudal type homeobox 2)
- KRT15 (keratin 15)
- LRP10 (LDL receptor related protein 10)
- ERBB3 (erb-b2 receptor tyrosine kinase 3)
- LDLR (low density lipoprotein receptor)
- EMP1 (epithelial membrane protein 1)
- MAPK3 (mitogen-activated protein kinase 3)
- MVK (mevalonate kinase)
- SLC27A2 (solute carrier family 27 member 2)
- GBE1 (1,4-alpha-glucan branching enzyme 1)
- CSRP1 (cysteine and glycine rich protein 1)
- MVD (mevalonate diphosphate decarboxylase)
- EGFR (epidermal growth factor receptor)
- DNM2 (dynamin 2)
- CLDN4 (claudin 4)
- EGLN3 (egl-9 family hypoxia inducible factor 3)
- HMGCL (3-hydroxy-3-methylglutaryl-CoA lyase)
- PRKCD (protein kinase C delta)
- ABLIM1 (actin binding LIM protein 1)
- KRT20 (keratin 20)
- PLAUR (plasminogen activator, urokinase receptor)
- ELF3 (E74 like ETS transcription factor 3)
- SDC4 (syndecan 4)
- DUSP5 (dual specificity phosphatase 5)
- NFE2 (nuclear factor, erythroid 2)
- HMGCS1 (3-hydroxy-3-methylglutaryl-CoA synthase 1)
- TOB1 (transducer of ERBB2, 1)
- PIM1 (Pim-1 proto-oncogene, serine/threonine kinase)
- OAS1 (2'-5'-oligoadenylate synthetase 1)
- PLOD2 (procollagen-lysine,2-oxoglutarate 5-dioxygenase 2)
- RALGDS (ral guanine nucleotide dissociation stimulator)
- CTSD (cathepsin D)
- MXI1 (MAX interactor 1, dimerization protein)
- PKP2 (plakophilin 2)
- CAPG (capping actin protein, gelsolin like)
- PTPRR (protein tyrosine phosphatase receptor type R)
- HMGCR (3-hydroxy-3-methylglutaryl-CoA reductase)
- AKAP9 (A-kinase anchoring protein 9)
- KRT18 (keratin 18)
- HSD17B7 (hydroxysteroid 17-beta dehydrogenase 7)
- RAB25 (RAB25, member RAS oncogene family)
- CYP2J2 (cytochrome P450 family 2 subfamily J member 2)
- DNAJB5 (DnaJ heat shock protein family (Hsp40) member B5)
- MPI (mannose phosphate isomerase)
- P2RX1 (purinergic receptor P2X 1)
- BIRC3 (baculoviral IAP repeat containing 3)
- PCCA (propionyl-CoA carboxylase subunit alpha)
- ANG (angiogenin)
- FBP2 (fructose-bisphosphatase 2)
- GPI (glucose-6-phosphate isomerase)
- GALE (UDP-galactose-4-epimerase)
- MSMO1 (methylsterol monooxygenase 1)
- RARRES2 (retinoic acid receptor responder 2)
- KLF4 (KLF transcription factor 4)
- ZNF266 (zinc finger protein 266)
